CEBPB (Homo sapiens): relations recorded in curated interaction databases

CEBPB interacts with AK6 (HPRD) [PMID 10821850]; ALOX5AP (BIND) [PMID 16054042]; APOBEC3G (IntAct/DIP) [PMID 18809921]; AR (BioGRID) [PMID 9817600]; ATF2 (BIND/BioGRID/HPRD) [PMID 9139739, 15546613, 16303757]; ATF3 (IntAct/BioGRID) [PMID 20102225, 20110283]; ATF4 (BIND/IntAct/HPRD) [PMID 11018027, 12805554, 20102225]; ATF5 (BIND) [PMID 12805554]; ATF7 (BIND) [PMID 12805554]; AURKA (BioGRID) [PMID 32989298]; BATF (BIND/IntAct) [PMID 12805554, 20102225]; BATF3 (BIND/IntAct) [PMID 12805554, 20102225]; BHLHE41 (BioGRID) [PMID 19029947]; BRCA1 (BioGRID) [PMID 25184681]; BRD4 (IntAct/BioGRID) [PMID 12692227, 32416067]; CAMK2A (HPRD) [PMID 1314426]; CARM1 (IntAct/BioGRID) [PMID 20111005]; CASP1 (BioGRID) [PMID 11684016]; CASP8 (BioGRID) [PMID 11684016]; CCL3 (IntAct/HPRD) [PMID 9885903, 20702408]; CCNT1 (BioGRID) [PMID 17251582]; CDK8 (BioGRID) [PMID 14759369]; CDK9 (BioGRID) [PMID 17251582]; CEBPA (BIND/IntAct/BioGRID/HPRD) [PMID 1840554, 12805554, 15751966, 20102225]; CEBPD (BIND/IntAct/BioGRID/HPRD) [PMID 1840554, 12805554, 20102225].
CEBPB interacts with CEBPE (BIND) [PMID 12805554]; CEBPG (BIND/IntAct/BioGRID/HPRD) [PMID 12177065, 12805554, 20102225]; CEP55 (IntAct) [PMID 35044719]; CIC (BioGRID) [PMID 29844126]; CLN5 (BIND) [PMID 16054042]; CLUH (BioGRID) [PMID 35831314]; CORO1B (BioGRID) [PMID 35831314]; CREB1 (BioGRID/HPRD) [PMID 12773552]; CREB5 (BIND) [PMID 12805554]; CREBBP (BIND/BioGRID/HPRD) [PMID 12857754, 15616580]; DAXX (BioGRID) [PMID 19690170, 35196497]; DBP (BIND) [PMID 12805554]; DDIT3 (BIND/IntAct/BioGRID/HPRD) [PMID 1547942, 8662954, 12706815, 12805554, 15775988, 20102225 and 2 more]; DDX3Y (BIND) [PMID 16054042]; DLST (BioGRID) [PMID 35831314]; DTX2 (BioGRID) [PMID 35198878]; E2F1 (BIND) [PMID 10766737, 11799067]; E2F2 (BIND) [PMID 10766737]; E2F3 (BIND) [PMID 10766737]; E2F4 (BIND) [PMID 10766737, 11799067, 15525513, 15782160]; EEF1A2 (BioGRID) [PMID 33961781]; EGFR (BioGRID/HPRD) [PMID 12095417]; EGR1 (BIND/BioGRID/HPRD) [PMID 12947119, 22260630]; EHMT2 (BioGRID) [PMID 18647749]; ELAVL1 (BioGRID) [PMID 19322201].
CEBPB interacts with ELK1 (HPRD) [PMID 1547942]; ELP3 (BIND) [PMID 15616580]; EP300 (BioGRID/HPRD) [PMID 9343424, 12471036, 14630807, 28428115]; ERBB2 (BIND) [PMID 15380516]; ERC1 (BioGRID) [PMID 35831314]; ESR1 (IntAct/BioGRID/HPRD) [PMID 7651415, 9817600, 16651265, 19652226, 31527615]; F7 (BIND) [PMID 16054042]; FOXO1 (BioGRID/HPRD) [PMID 11893744]; GLMN (BioGRID) [PMID 35831314]; GSK3B (BioGRID) [PMID 20110283]; H3-3A (BIND) [PMID 15616580]; H3-3B (BIND) [PMID 15616580]; H4C1 (BioGRID) [PMID 30804502]; H4C11 (BioGRID) [PMID 30804502]; H4C12 (BioGRID) [PMID 30804502]; H4C13 (BioGRID) [PMID 30804502]; H4C14 (BioGRID) [PMID 30804502]; H4C15 (BioGRID) [PMID 30804502]; H4C16 (BioGRID) [PMID 30804502]; H4C2 (BioGRID) [PMID 30804502]; H4C3 (BioGRID) [PMID 30804502]; H4C4 (BioGRID) [PMID 30804502]; H4C5 (BioGRID) [PMID 30804502]; H4C6 (BioGRID) [PMID 30804502]; H4C8 (BioGRID) [PMID 30804502].
CEBPB interacts with H4C9 (BioGRID) [PMID 30804502]; HDAC1 (BioGRID) [PMID 19029947, 21638299]; HDAC4 (IntAct/BioGRID) [PMID 18820298]; HDAC9 (BioGRID) [PMID 17301242]; HMGA1 (IntAct/BioGRID/HPRD) [PMID 12665574]; HMGB1 (HPRD) [PMID 11748221]; HNF4A (BIND) [PMID 14988562]; HNRNPK (BioGRID/HPRD) [PMID 9553145]; HOMER3 (HPRD) [PMID 14645007]; HS6ST3 (BIND) [PMID 16054042]; HSF1 (BioGRID/HPRD) [PMID 11801594]; HTR1A (BioGRID) [PMID 35199941]; IFI35 (BIND) [PMID 15380516]; IKBKE (IntAct) [PMID 27577074]; IL12B (IntAct) [PMID 25202013]; IL6 (IntAct) [PMID 27577074]; ING1 (BIND) [PMID 16054042]; JUN (BIND/IntAct/BioGRID) [PMID 15546613, 25609649]; KAT2A (BioGRID) [PMID 17301242]; KAT2B (BioGRID) [PMID 17301242]; KATNAL1 (BIND) [PMID 16054042]; KLC2 (BioGRID) [PMID 35831314]; KLF5 (BIND/BioGRID) [PMID 16054042]; LINC00473 (BioGRID) [PMID 28942243]; LMO7 (BIND) [PMID 16054042].
CEBPB interacts with MAPK1 (BioGRID/HPRD) [PMID 8384717, 11500490]; MAPK3 (HPRD) [PMID 15878863]; MCF2L (BIND) [PMID 16054042]; MCM3 (BioGRID) [PMID 35831314]; MCM5 (BioGRID) [PMID 35831314]; MED20 (BioGRID) [PMID 34233190]; MED23 (BioGRID/HPRD) [PMID 14759369]; MED26 (BioGRID) [PMID 14759369]; MIR17HG (BIND) [PMID 16054042]; MYB (BioGRID/HPRD) [PMID 11792321]; MYC (BioGRID/HPRD) [PMID 12873812, 35013218]; MYCBP2 (BIND) [PMID 16054042]; NCOR1 (BioGRID) [PMID 15870285]; NCOR2 (BioGRID) [PMID 15870285]; NFKB1 (BioGRID/HPRD) [PMID 1518839, 11160296]; NKX2-1 (BioGRID) [PMID 28192407]; NOLC1 (BioGRID/HPRD) [PMID 9553145]; NPEPPS (BioGRID) [PMID 35831314]; NR3C1 (IntAct/BioGRID/HPRD) [PMID 9817600, 25202013]; NR5A1 (IntAct) [PMID 24635384]; NRF1 (BioGRID) [PMID 15308669]; NUP35 (BioGRID) [PMID 32344865]; OGA (BioGRID) [PMID 35831314]; OGDH (BioGRID) [PMID 35831314]; PARN (BioGRID) [PMID 35831314].
CEBPB interacts with PCCA (BIND) [PMID 16054042]; PDHA1 (BioGRID) [PMID 35831314]; POLR2A (BIND/BioGRID) [PMID 15899964, 34233190]; PPARG (BioGRID) [PMID 17785586, 18310298]; PRG2 (BIND) [PMID 12202480]; PRR20C (BIND) [PMID 16054042]; PRR20E (BIND) [PMID 16054042]; PTGES2 (HPRD) [PMID 15879117]; RAD51 (BioGRID) [PMID 16511829]; RARB (BioGRID) [PMID 9817600]; RASSF7 (BioGRID) [PMID 33961781]; RB1 (BioGRID/HPRD) [PMID 8552662, 11596110, 18628207]; RBL2 (BIND) [PMID 10766737, 15525513]; RELA (IntAct/BioGRID/HPRD) [PMID 9570146, 12707271, 16785565, 19064995, 28428115]; RFXAP (BIND) [PMID 16054042]; RIGI (BioGRID) [PMID 32513696]; RORA (BioGRID) [PMID 19324970]; RPA1 (BioGRID) [PMID 35831314]; RPS6KA1 (HPRD) [PMID 10635333]; RPS6KA5 (HPRD) [PMID 10635333]; RUNX1 (BIND/BioGRID/HPRD) [PMID 8622667, 11375505]; RUNX2 (HPRD) [PMID 11668178]; S100A2 (BioGRID) [PMID 33961781]; SMAD3 (IntAct/BioGRID/HPRD) [PMID 12202226, 12524424]; SMAD4 (BIND/IntAct/BioGRID/HPRD) [PMID 12202226, 12524424, 16959612].
CEBPB interacts with SMARCA2 (IntAct/BioGRID) [PMID 10619021, 15044620, 17257825, 21638299, 22242598]; SMARCA4 (BIND/BioGRID/HPRD) [PMID 10619021, 15616580, 17387179, 22242598]; SMARCA5 (BioGRID) [PMID 22242598]; SMARCB1 (BioGRID/HPRD) [PMID 10619021, 22242598]; SMARCC1 (BioGRID/HPRD) [PMID 10619021, 22242598]; SOX2 (BioGRID) [PMID 21280222]; SP1 (BioGRID/HPRD) [PMID 12665574, 12847250, 16651265]; SP3 (BioGRID) [PMID 16651265]; SPATA13 (BIND) [PMID 16054042]; SPI1 (BioGRID/HPRD) [PMID 7594592]; SPIB (HPRD) [PMID 10196196]; SRF (BioGRID/HPRD) [PMID 9032301, 10318842, 11500490]; STAT3 (BioGRID) [PMID 11134330, 18203738]; STAT5A (HPRD) [PMID 11158330]; STAT6 (HPRD) [PMID 9712049, 12234934]; SUMO1 (IntAct) [PMID 18820298, 20802522]; SUMO2 (IntAct) [PMID 20802522]; TAF1 (BIND) [PMID 15899964]; TAF9 (BioGRID/HPRD) [PMID 10821850]; TLE3 (BioGRID) [PMID 37689310]; TNFAIP3 (BioGRID) [PMID 31471107]; TNIP2 (BioGRID) [PMID 27609421]; TOP3B (BioGRID) [PMID 35748872]; TP53 (IntAct) [PMID 16227626]; TP63 (BioGRID) [PMID 21150337].
CEBPB interacts with TRIB1 (IntAct/BioGRID) [PMID 17724128, 30254053]; TRIM13 (BIND) [PMID 16054042]; TRIM25 (BioGRID) [PMID 29117863]; TRIM28 (BioGRID/HPRD) [PMID 9742105]; WDR5 (BioGRID) [PMID 31379854]; ZC3H12A (BioGRID) [PMID 28328949]; ZRANB1 (BioGRID) [PMID 35944360].
CEBPB is in a complex with ATF3 (IntAct) [PMID 14681455, 23661758, 28186491, 32922364]; ATF4 (IntAct) [PMID 14681455, 20102225, 23661758, 28186491, 28566324]; BATF (IntAct) [PMID 14681455, 20102225, 23661758, 28186491]; BATF3 (IntAct) [PMID 14681455, 20102225, 23661758, 28186491]; CEBPA (IntAct) [PMID 14681455, 23661758, 28186491]; DDIT3 (IntAct) [PMID 8657121, 14681455, 23850759, 28186491]; ESR1 (CORUM) [PMID 18852215]; MYB (IntAct) [PMID 11792321, 14681455, 21257317].